# 1,4-naphthoquinone

Organism: Homo sapiens
Source: Harmonizome dataset CTD Gene-Chemical Interactions
Set type: chemical
Association: gene-chemical associations by manual literature curation
Measurement: association by literature curation

A naphthoquinone that has formula C10H6O2. (Chemical Entities of Biological Interest Ontology, CHEBI_27418)

Genes (20):
ALB, CASP3, CASP8, CBR1, CYP1A1, CYP1A2, CYP1B1, CYP2B6, CYP2C18, CYP2C19, CYP2C8, CYP2C9, CYP2D6, CYP2E1, CYP3A4, CYP3A5, CYP3A7, CYP4A11, TNF, TOP2A

Link: http://ctdbase.org/detail.go?type=chem&acc=C035342
